Organism: Homo sapiens
Source: Enrichr library DepMap CRISPR GeneDependency CellLines 2023
Set type: genes whose CRISPR knockout reduces the fitness of a cancer cell line
Resource: https://depmap.org/

Genes (341):
ABCD1, ABHD11, ABHD17A, ACHE, ACOT12, ACOX1, ADAMTSL5, ADSS2, AKR1B15, ALDH18A1, ANKIB1, ANKRD52, APH1A, AQP7, ARF1, ARIH2, ARPP19, ASCC3, ATP23, AURKAIP1, AVPR1A, B3GNT2, BRAP, BRD2, C17orf58,
C18ORF21, C9orf78, CA5A, CAD, CAMLG, CAND1, CASC3, CCDC12, CD276, CDS2, CHKA, CIT, CNOT9, CNPY2, COASY, COP1, CPAMD8, CPOX, CS, CSDE1, CTAGE9, CTBP2, CTDNEP1, CTRB1, CUL2,
CWC25, CXADR, CXCL2, CYC1, CYFIP1, CYS1, DAP, DCAKD, DDA1, DERL1, DET1, DHODH, DHX29, DICER1, DNAJA1, DPH1, DPH2, DRAP1, DROSHA, DUSP4, EARS2, EEF1A1, EFR3A, EGLN3, EIF1AY,
EIF5B, ELOVL3, EMC4, ERAL1, FAAP20, FAF2, FAM50A, FARS2, FBLIM1, FBXO28, FCGR1A, FLII, FOSL1, FOXA1, FOXM1, FOXP2, FPGS, FRAT2, FZD5, GAB1, GART, GATC, GFM1, GGN, GMNN,
GOLGA6B, GOLGA6L6, GOLGA8R, GPI, GRAP, GSDMA, H2AC7, HAP1, HAPLN2, HARS2, HEATR3, HEXIM1, HK2, HNF1A, HNRNPA1L2, HOXC10, HSD17B10, HSD17B4, HYCC2, IDH3A, IFNL3, IGLON5, INHBE, INS, INTS10,
INTS15, INTS4, IPPK, ISCA1, ITM2B, JMJD6, KAT2A, KDM8, KLF5, KPNA2, KRT8, KRTAP13-3, KRTAP5-3, LARP6, LCE1F, LCE2C, LEMD3, LGR4, LIAS, LLPH, LMTK2, LRRC37A3, LRRC57, LSM12, MARCHF5,
MED15, MED19, MED24, MET, MGAT1, MIB1, MICOS10, MOK, MOS, MPP3, MPRIP, MRE11, MRPL16, MRPL40, MRPS15, MRPS2, MRPS26, MRPS27, MRPS31, MRPS7, MTCH2, MTHFD1, MYBL2, MYL4, MYLIP,
MYO15A, NAA35, NAMPT, NARS2, NEMF, NFATC2IP, NME2, NMNAT1, NPM1, NR0B2, NSMCE1, NSRP1, NUP188, NUP35, NUP37, NUP58, NUTM2A, OR2V1, OR4C46, OR4K1, OR4N2, OR51I2, OR5L2, OR7G2, OR8A1,
PARL, PARS2, PDCD6IP, PDE12, PDK2, PEX1, PEX10, PEX26, PEX6, PGM3, PGP, PIK3CA, PIK3R4, PITRM1, POM121, PPCS, PRRC2C, PSENEN, PSMF1, PTBP1, PTDSS1, PTPN1, PYGM, PYM1, RAB10,
RAB1A, RAB6A, RAB7A, RABL2A, RARS2, RASA1, RBM10, RBM15, RBM18, RFK, RGP1, RICTOR, RNASEK, RND1, RNF40, RNF41, RPIA, RPL13A, RPL15, RPL21, RPL23A, RPL35A, RPL36A, RPL6, RPL7L1,
RPS10, RPS2, RPSA, RRN3, RSPH9, RSRC2, RTRAF, RXRA, SCAF1, SCG5, SCUBE3, SDHAF2, SGK1, SHROOM3, SLC25A10, SLC25A19, SLC25A26, SLC25A28, SLC25A5, SLC2A1, SLC38A2, SLC52A2, SLC6A8, SLC7A1, SLC7A5,
SLFNL1, SMG1, SNRPD3, SPAG5, SPIC, SPRR1B, SRRM2, STAG2, STAMBP, STK11, STK40, SUMO2, SUPT20H, SUPT7L, SUZ12, TACC3, TAF1D, TAF5L, TAF6L, TEFM, TFG, THAP12, TIGD3, TIMM50, TIMM8A,
TIPARP, TMEM41B, TMX2, TPK1, TPRKB, TRAF2, TRAF3, TRMT10C, TRMT6, TSC22D2, TTC7A, TUBB4B, TUFM, TWNK, UBA5, UBC, UBE2Z, UBIAD1, UFL1, UFM1, UGP2, UGT2B11, UMPS, USP18, UVRAG,
UXS1, VPS16, VPS36, VPS52, VPS54, WDR36, WDR70, YTHDF2, YWHAG, YWHAZ, ZBTB7A, ZC3H13, ZNF143, ZNF217, ZNF468, ZNF622

Set: ESO51
